Organism: Homo sapiens
Source: Harmonizome dataset Pathway Commons Protein-Protein Interactions
Set type: interacting protein
Association: protein-protein associations from low-throughput or high-throughput protein-protein interaction data
Measurement: association by data aggregation

Genes (5):
- BAD (BCL2 associated agonist of cell death)
- HSP90AA1 (heat shock protein 90 alpha family class A member 1)
- HSP90AB1 (heat shock protein 90 alpha family class B member 1)
- MDM2 (MDM2 proto-oncogene)
- UBC (ubiquitin C)

Gene set: PIM3
Pim-3 proto-oncogene, serine/threonine kinase. The protein encoded by this gene belongs to the Ser/Thr protein kinase family, and PIM subfamily. This gene is overexpressed in hematological and epithelial tumors and is associated with MYC coexpression. It plays a role in the regulation of signal transduction cascades, contributing to both cell proliferation and survival, and provides a selective advantage in tumorigenesis. [provided by RefSeq, Jun 2012] (NCBI Entrez Gene Database, 415116)
Link: http://www.ncbi.nlm.nih.gov/gene/415116
